# negative regulation by virus of viral protein levels in host cell

Organism: Macaca mulatta
Source: Gene Ontology annotations
Aspect: biological process
Evidence codes: IEA electronic annotation

Any process where the infecting virus reduces the levels of viral proteins in a cell.

Genes annotated directly (1):
- STAT1 (signal transducer and activator of transcription 1): involved in, IEA

Identifier: GO:0046725
Synonyms: down regulation of viral protein levels in host cell; down-regulation of viral protein levels in host cell; downregulation of viral protein levels in host cell; negative regulation of viral protein levels
Parent terms: is a regulation by virus of viral protein levels in host cell; is a negative regulation of viral process
